# centriole elongation

Organism: Canis lupus familiaris
Source: Gene Ontology annotations
Aspect: biological process
Evidence codes: IBA biological aspect of ancestor; IEA electronic annotation

The centrosome organization process by which a centriole increases in length as part of the process of replication.

Genes annotated directly (4):
- C2CD3 (C2 domain containing 3 centriole elongation regulator): involved in, IBA; IEA
- CPAP (centrosome assembly and centriole elongation protein): involved in, IBA; IEA
- POC5 (POC5 centriolar protein): involved in, IEA
- WDR90 (WD repeat domain 90): involved in, IEA

Identifier: GO:0061511
Parent terms: is a cell cycle process; part of centriole replication
